Organism: Homo sapiens
Source: Alliance of Genome Resources disease annotations
Evidence codes: IAGP association of genotype and phenotype

Associated genes (1):
- IFT74 (intraflagellar transport 74): implicated, IAGP

Disease: spermatogenic failure 58
A spermatogenic failure characterized by multiple morphologic abnormalities of the flagella and immotile or severely reduced progressive motility of sperm that has material basis in homozygous or compound heterozygous mutation in the IFT74 gene on chromosome 9p21.2.
Identifier: DOID:0112352
Synonyms: MMAF; MULTIPLE MORPHOLOGICAL ANOMALIES OF SPERM FLAGELLA; SPGF58
Parent terms: is a autosomal recessive disease; is a spermatogenic failure
